Organism: Homo sapiens
Source: KEA3, PIPs library
Content: binding partners predicted by PIPs

Interacting proteins (16):
- SMAD1 (SMAD family member 1)
- PRKCE (protein kinase C epsilon)
- NUP153 (nucleoporin 153)
- CSE1L (chromosome segregation 1 like)
- CCNA2 (cyclin A2)
- RANBP1 (RAN binding protein 1)
- CHN2 (chimerin 2)
- PRKCD (protein kinase C delta)
- TGFB1 (transforming growth factor beta 1)
- KPNB1 (karyopherin subunit beta 1)
- RANBP3 (RAN binding protein 3)
- XPO1 (exportin 1)
- SMAD3 (SMAD family member 3)
- SEC13 (SEC13 homolog, nuclear pore and COPII component)
- SMAD2 (SMAD family member 2)
- RCC1 (regulator of chromosome condensation 1)

Kinase: OXSR1 (oxidative stress responsive kinase 1)
